Disease: cerebellar atrophy with seizures and variable developmental delay
Species: Homo sapiens
Database: Rat Genome Database disease ontology annotations
Description: An autosomal recessive intellectual developmental disorder characterized by cerebellar ataxia associated with atrophy of the cerebellar vermis on brain imaging, seizures, and variable developmental delay that has material basis in homozygous or compound heterozygous mutation in the CACNA2D2 gene on chromosome 3p21.
Identifier: DOID:0070741
Synonyms: CACNA2D2-related disorder; CASVDD
Parent terms: is a autosomal recessive intellectual developmental disorder; is a epilepsy; is a Developmental Disabilities; is a primary cerebellar degeneration
Evidence codes: IAGP association of genotype and phenotype

Genes annotated directly (2):
- CACNA2D2 (calcium voltage-gated channel auxiliary subunit alpha2delta 2): IAGP from ClinVar; IAGP from OMIM; IAGP from ClinVar PMID:17576681; 3 more
- HEATR5B (HEAT repeat containing 5B): IAGP from ClinVar
